cellular protein modification process
Homo sapiens, Harmonizome dataset GO Biological Process Annotations 2015

The covalent alteration of one or more amino acids occurring in proteins, peptides and nascent polypeptides (co-translational, post-translational modifications) occurring at the level of an individual cell. Includes the modification of charged tRNAs that are destined to occur in a protein (pre-translation modification). (Gene Ontology, GO_0006464)

Link: http://amigo.geneontology.org/amigo/term/GO:0006464
Set type: biological process

Genes (2310):
A4GALT A4GNT AAK1 AANAT ABCA1 ABCA7 ABI1 ABI2 ABI3 ABL1 ABL2 ABO ACP1 ACTL6A ACVR1 ACVR1B ACVR1C ACVR2A ACVR2B ACVRL1 ADAM10 ADAMTS13 ADAMTS5 ADAMTS7 ADAMTSL1
ADAMTSL4 ADCK1 ADCK2 ADCK5 ADH5 ADM2 ADPRH ADPRHL1 AGA AGBL1 AGBL2 AGBL4 AGBL5 AGTPBP1 AIPL1 AKAP13 AKT1 AKT2 AKT3 AKTIP ALG1 ALG10 ALG10B ALG11 ALG12
ALG13 ALG14 ALG1L1P ALG2 ALG3 ALG5 ALG6 ALG8 ALG9 ALK ALKBH4 ALOX12B ALPK1 ALPK2 ALPK3 AMBP AMFR AMHR2 ANAPC1 ANAPC10 ANAPC11 ANAPC13 ANAPC16 ANAPC2 ANAPC4
ANAPC5 ANAPC7 ANKK1 ANXA1 APBB1 APOA1 APOA2 APP ARAF AREL1 ARF4 ARID4A ARID4B ARIH1 ARIH2 ARRB1 ARRB2 ARSA ARSB ARSD ARSF ARSG ARSH ARSI ARSJ
ARSK ARSL ART1 ART3 ART4 ART5 ASB1 ASB10 ASB11 ASB12 ASB13 ASB14 ASB15 ASB16 ASB17 ASB18 ASB2 ASB4 ASB5 ASB6 ASB7 ASB8 ASB9 ASH1L ASH2L
ASL ASPH ASPHD1 ASPHD2 ASXL1 ATAT1 ATE1 ATF2 ATG10 ATG12 ATG3 ATG4A ATG4B ATG4C ATG4D ATG5 ATG7 ATM ATP23 ATP7A ATR ATXN3 ATXN3L ATXN7 ATXN7L3
AURKA AURKB AURKC AVP AXIN1 AXL B3GALNT1 B3GALNT2 B3GALT1 B3GALT2 B3GALT4 B3GALT5 B3GALT6 B3GAT1 B3GAT2 B3GAT3 B3GLCT B3GNT1 B3GNT2 B3GNT3 B3GNT4 B3GNT5 B3GNT6 B3GNT7 B3GNT8
B3GNT9 B4GALNT1 B4GALNT2 B4GALT1 B4GALT2 B4GALT3 B4GALT4 B4GALT5 B4GALT6 B4GALT7 BABAM1 BAG6 BAP1 BARD1 BAZ1B BAZ2A BCKDK BCL11A BCL2 BCOR BCR BFAR BGN BHMT BIRC2
BIRC3 BIRC5 BIRC6 BIRC7 BIRC8 BLK BLMH BLOC1S1 BMP10 BMP2 BMP2K BMP4 BMPR1A BMPR1B BMPR2 BMX BRAF BRAP BRCA1 BRCA2 BRCC3 BRD1 BRD4 BRD8 BRMS1
BRMS1L BRPF1 BRPF3 BRSK1 BRSK2 BTBD1 BTG2 BTK BTRC BUB1 BUB1B C1GALT1 C1GALT1C1 CAB39 CAD CALR CAMK1 CAMK1D CAMK1G CAMK2A CAMK2B CAMK2D CAMK2G CAMK4 CAMKK1
CAMKK2 CAMKMT CAMKV CAND1 CAND2 CANX CARM1 CASK CBFB CBL CBLB CBLC CBLL1 CBLL2 CBX4 CBX8 CCDC126 CCL11 CCL2 CCL3 CCL5 CCL8 CCNB1 CCNB1IP1 CCND1
CCNE1 CCNF CCNH CCNK CCNT1 CD4 CDC14A CDC14B CDC16 CDC20 CDC23 CDC25A CDC25B CDC25C CDC26 CDC27 CDC34 CDC42BPA CDC42BPB CDC42BPG CDC7 CDC73 CDCA3 CDK1 CDK10
CDK11A CDK11B CDK12 CDK13 CDK14 CDK15 CDK16 CDK17 CDK18 CDK19 CDK2 CDK20 CDK3 CDK4 CDK5 CDK5R1 CDK5RAP3 CDK6 CDK7 CDK8 CDK9 CDKL1 CDKL2 CDKL3 CDKL4
CDKL5 CDKN1A CDKN3 CDYL CEP41 CEP43 CERT1 CFAP20 CFL1 CFP CHD5 CHEK1 CHEK2 CHFR CHM CHML CHRM1 CHRM3 CHST4 CHST5 CHUK CHURC1-FNTB CILK1 CISH CIT
CLIP3 CLK1 CLK2 CLK3 CLK4 CLOCK CLSPN CMAS CNOT4 COG2 COG3 COG7 COL3A1 COP1 COPRS COPS2 COPS3 COPS4 COPS5 COPS6 COPS7A COPS7B COPS8 COQ8B CPA4
CPE CPNE3 CRBN CREB1 CREBBP CRIPTO CRPPA CRTAP CRTC2 CRY1 CRY2 CSF1R CSK CSNK1A1 CSNK1A1L CSNK1D CSNK1G1 CSNK1G2 CSNK1G3 CSNK2A1 CSNK2A2 CSNK2A3 CSNK2B CSTA CTBP1
CTCFL CTDNEP1 CTDP1 CTDSP1 CTDSP2 CTH CTR9 CTSA CTSG CTTNBP2NL CTU1 CTU2 CUL1 CUL2 CUL3 CUL4A CUL4B CUL5 CUL7 CUL9 CWC27 CWH43 CXXC1 CYLD DAB2IP
DAD1 DAPK1 DAPK2 DAPK3 DAPP1 DBI DCAF1 DCAF10 DCAF11 DCAF12 DCAF13 DCAF15 DCAF16 DCAF17 DCAF4 DCAF5 DCAF6 DCAF7 DCAF8 DCLK1 DCLK2 DCLK3 DCN DCX DDB1
DDB2 DDOST DDR1 DDR2 DDRGK1 DERL3 DGUOK DHDDS DHPS DMAP1 DMPK DNAAF10 DNAJC24 DNAJC6 DOHH DOLK DOLPP1 DOT1L DPAGT1 DPH1 DPH2 DPH3 DPH5 DPH6 DPH7
DPM1 DPM2 DPM3 DPY19L1 DPY19L2 DPY19L3 DPY19L4 DPY30 DR1 DSCC1 DSP DSTYK DTL DTX1 DTX2 DTX3 DTX3L DTX4 DUSP1 DUSP10 DUSP11 DUSP12 DUSP13B DUSP14 DUSP15
DUSP16 DUSP18 DUSP19 DUSP2 DUSP21 DUSP22 DUSP23 DUSP26 DUSP28 DUSP29 DUSP3 DUSP4 DUSP5 DUSP6 DUSP7 DUSP8 DUSP9 DYRK1A DYRK1B DYRK2 DYRK3 DYRK4 DZIP3 E4F1 EDEM1
EDEM2 EDEM3 EED EEF2 EEF2KMT EFEMP1 EGF EGFLAM EGFR EGLN1 EGLN2 EGLN3 EGR2 EHHADH EHMT1 EHMT2 EIF2A EIF2AK1 EIF2AK2 EIF2AK3 EIF2AK4 EIF2S1 EIF3F EIF5A EIF5A2
ELK4 ELOB ELP1 ELP3 ELP4 ENC1 ENTPD5 ENY2 EOGT EP300 EP400 EPB42 EPC1 EPHA1 EPHA10 EPHA2 EPHA3 EPHA4 EPHA5 EPHA6 EPHA7 EPHA8 EPHB1 EPHB2 EPHB3
EPHB4 EPHB6 EPO ERBB2 ERBB3 ERBB4 ERC1 ERCC2 ERCC3 ERCC8 ERG ERN1 ERN2 ERO1A ESCO1 ESCO2 ETF1 ETFBKMT EVPL EXT1 EXT2 EXTL1 EYA1 EYA2 EYA3
EYA4 EZH1 EZH2 F10 F13A1 F2 F2R F7 F9 FAM20C FAM76B FANCF FANCL FASTK FASTKD1 FASTKD2 FASTKD3 FASTKD4 FASTKD5 FBL FBXL12 FBXL14 FBXL15 FBXL2 FBXL21P
FBXL22 FBXL3 FBXL5 FBXL6 FBXL7 FBXO10 FBXO11 FBXO2 FBXO21 FBXO22 FBXO24 FBXO25 FBXO3 FBXO30 FBXO31 FBXO32 FBXO33 FBXO4 FBXO40 FBXO43 FBXO45 FBXO6 FBXO7 FBXO9 FBXW11
FBXW2 FBXW5 FBXW7 FBXW8 FEM1A FEM1B FEM1C FER FES FGFR1 FGFR2 FGFR3 FGFR4 FGR FICD FKBP10 FKBP11 FKBP14 FKBP1A FKBP1B FKBP2 FKBP3 FKBP4 FKBP5 FKBP6
FKBP7 FKBP8 FKBP9 FKBPL FKRP FKTN FLT1 FLT3 FLT4 FN1 FNIP2 FNTA FOXO1 FRK FURIN FUT1 FUT2 FUT3 FUT4 FUT5 FUT6 FUT7 FUT8 FUT9 FXN
FYB1 FYN FZR1 G2E3 GAD1 GAK GAL3ST1 GALNT1 GALNT10 GALNT11 GALNT12 GALNT13 GALNT14 GALNT15 GALNT16 GALNT17 GALNT18 GALNT2 GALNT3 GALNT5 GALNT6 GALNT7 GALNT8 GALNT9 GALNTL5
GALNTL6 GAN GANAB GAPDH GAS6 GBGT1 GCNT1 GCNT2 GCNT3 GCNT4 GCNT7 GDF2 GDF6 GDF7 GFPT1 GFPT2 GGCX GHR GLB1 GLRX GLYCTK GMFB GMFG GMPPA GMPPB
GNE GNMT GNPNAT1 GOLGA7 GPAA1 GPHN GPS1 GPX1 GRK1 GRK2 GRK3 GRK4 GRK5 GRK6 GRK7 GRM5 GSK3A GSK3B GSPT1 GTF2H1 GTF2H3 GTF2H4 GTF3C4 GUCY2C GUCY2D
GUCY2F GXYLT1 GXYLT2 HACE1 HASPIN HAT1 HCFC1 HCK HCST HDAC1 HDAC10 HDAC11 HDAC2 HDAC3 HDAC4 HDAC5 HDAC6 HDAC7 HDAC8 HDAC9 HECTD1 HECTD2 HECTD3 HECW1 HECW2
HEMK1 HEMK2 HERC1 HERC2 HERC3 HERC4 HERC5 HERC6 HHAT HIF1AN HIPK1 HIPK2 HIPK3 HIPK4 HLCS HLTF HMBS HMGA2 HOPX HS3ST5 HSF1 HSF4 HUNK HUS1 HUWE1
ICMT IFIH1 IFNL4 IGF1R IGFBP3 IKBKB IKBKE IL12RB1 IL12RB2 IL15 IL17A IL21 IL24 ILF3 ILK ILKAP ING3 ING4 ING5 INSR INSRR IP6K3 IRAK1 IRAK2 IRAK3
IRAK4 IRF4 ISG15 ITCH ITK ITPKA IVL JADE1 JADE2 JADE3 JAK1 JAK2 JAK3 JMJD6 JOSD2 KALRN KANSL1 KANSL2 KANSL3 KAT14 KAT2A KAT2B KAT5 KAT6A KAT6B
KAT7 KAT8 KBTBD13 KCNE1 KCTD10 KCTD11 KCTD13 KDM1A KDM1B KDM2A KDM2B KDM3A KDM4A KDM4C KDM4D KDM5B KDM5C KDM5D KDM6A KDM6B KDM7A KDM8 KDR KEAP1 KIT
KLHL10 KLHL12 KLHL13 KLHL15 KLHL17 KLHL2 KLHL20 KLHL21 KLHL22 KLHL25 KLHL3 KLHL36 KLHL41 KLHL42 KLHL7 KLHL8 KLHL9 KMT2A KMT2B KMT2C KMT2D KMT2E KMT5A KMT5B KMT5C
KSR1 KSR2 LARGE1 LARGE2 LATS1 LATS2 LCK LCMT1 LDB1 LEF1 LEO1 LEP LHPP LIAS LIAT1 LIF LIMK1 LIMK2 LIPE LIPT1 LIPT2 LMAN1 LMF1 LMO7 LMTK1
LMTK2 LMTK3 LNPEP LNX1 LORICRIN LOX LOXL1 LOXL2 LRP2 LRR1 LRRC41 LRRK1 LRRK2 LRSAM1 LTK LTN1 LYN LYPLA1 LYPLAL1 MACROD1 MACROD2 MAGT1 MAK MALT1 MAMDC2
MAML1 MAN1A1 MAN1A2 MAN1B1 MAN1C1 MAN2A1 MAN2A2 MAN2B1 MANBA MANEA MAP2K1 MAP2K2 MAP2K3 MAP2K4 MAP2K5 MAP2K6 MAP2K7 MAP3K1 MAP3K10 MAP3K11 MAP3K12 MAP3K13 MAP3K14 MAP3K15 MAP3K19
MAP3K2 MAP3K20 MAP3K21 MAP3K3 MAP3K4 MAP3K5 MAP3K6 MAP3K7 MAP3K8 MAP3K9 MAP4K1 MAP4K2 MAP4K3 MAP4K4 MAP4K5 MAP6D1 MAPK1 MAPK10 MAPK11 MAPK12 MAPK13 MAPK14 MAPK15 MAPK3 MAPK4
MAPK6 MAPK7 MAPK8 MAPK8IP1 MAPK9 MAPKAPK2 MAPKAPK3 MAPKAPK5 MARCHF1 MARCHF10 MARCHF11 MARCHF2 MARCHF3 MARCHF4 MARCHF5 MARCHF6 MARCHF7 MARCHF8 MARCHF9 MARK1 MARK2 MARK3 MARK4 MAST1 MAST2
MAST3 MAST4 MASTL MATK MBD3 MBIP MBOAT4 MCFD2 MCRS1 MDH2 MDM2 MDP1 MEAF6 MECP2 MED24 MED8 MELK MEN1 MERTK MET METAP1 METAP1D METAP2 METTL18 METTL21A
METTL21C MEX3B MGAT1 MGAT2 MGAT3 MGAT4A MGAT4B MGAT4C MGAT5 MGAT5B MGRN1 MIB1 MIB2 MID2 MINK1 MKNK1 MKNK2 MKRN1 MKRN2 MKRN3 MLEC MLKL MMD MMD2 MMP15
MNAT1 MOB1B MOCS3 MOGS MOK MORC3 MORF4L1 MOS MPI MPPE1 MSL1 MSL2 MSL3 MSRA MST1R MT3 MTA2 MTFMT MTM1 MTMR1 MTMR14 MTMR2 MTMR3 MTMR4 MTMR6
MTMR7 MTMR8 MTOR MUC1 MUC13 MUC15 MUC16 MUC17 MUC2 MUC20 MUC21 MUC4 MUC5B MUC6 MUC7 MUCL1 MUL1 MUSK MVD MYCBP2 MYLIP MYLK MYLK2 MYLK3 MYLK4
MYO3A MYO3B MYOD1 MYSM1 NAA10 NAA11 NAA15 NAA16 NAA20 NAA30 NAA50 NAA60 NACC2 NAE1 NAGPA NAIP NANP NANS NAT16 NAT8 NAT8B NCK1 NCOA1 NCOA2 NCOA3
NDNF NDUFAB1 NEDD4 NEDD4L NEDD8 NEK1 NEK10 NEK11 NEK2 NEK3 NEK4 NEK5 NEK6 NEK7 NEK8 NEK9 NEU1 NEU2 NEU3 NEU4 NEURL1 NEURL1B NEURL2 NEURL3 NEUROD2
NEXN NFE2L2 NFS1 NHLRC1 NIM1K NKTR NLK NLRC4 NMT1 NMT2 NNAT NOS1 NOS2 NPC1 NPEPPS NPL NPR1 NPR2 NPRL2 NPTN NRBP1 NRBP2 NRK NSD1 NSD2
NSD3 NSMCE1 NSMCE2 NTAQ1 NTMT1 NTMT2 NTRK1 NTRK2 NTRK3 NUAK1 NUAK2 NUB1 NUPR1 NUS1 OAS2 OBSCN OGA OGFOD1 OGT OOEP OPN1SW OPN3 OPN4 OPN5 OS9
OSM OSTC OTUB1 OTUB2 OTUD1 OTUD3 OTUD4 OTUD5 OTUD6A OTUD7A OTUD7B OTULIN OXSR1 P2RX7 P3H1 P3H2 P3H3 P4HA1 P4HA2 P4HA3 P4HB PADI1 PADI2 PADI3 PADI4
PADI6 PAF1 PAK1 PAK2 PAK3 PAK4 PAK5 PAK6 PARK7 PARP1 PARP10 PARP16 PARP2 PARP3 PARP4 PASK PAX6 PAXIP1 PBK PCGF1 PCGF2 PCK1 PCMT1 PCMTD1 PCMTD2
PCNP PDF PDGFB PDGFRA PDGFRB PDIA2 PDIA3 PDIK1L PDK1 PDK2 PDK3 PDK4 PDP1 PDP2 PDPK1 PDXP PDZD4 PDZRN3 PDZRN4 PEAK1 PELI1 PELI2 PELI3 PER1 PER2
PGAP1 PGAP2 PGAP3 PGGT1B PGM3 PGP PHB1 PHC1 PHEX PHF2 PHF20 PHF8 PHKA1 PHKA2 PHKB PHKG1 PHKG2 PHLPP2 PHPT1 PIAS1 PIAS2 PIAS3 PIAS4 PICK1 PIGA
PIGB PIGC PIGF PIGG PIGH PIGK PIGL PIGM PIGN PIGO PIGP PIGQ PIGS PIGT PIGU PIGV PIGW PIGX PIGY PIGZ PIK3C3 PIK3CA PIK3CD PIK3CG PIK3R1
PIK3R4 PIM1 PIM2 PIM3 PIN1 PIN4 PINK1 PJA1 PJA2 PKD1 PKDCC PKMYT1 PKN1 PKN2 PKN3 PLAT PLAUR PLK1 PLK2 PLK3 PLK4 PLK5 PLOD1 PLOD2 PLOD3
PLPP1 PML PMM1 PMM2 PNCK POC1B-GALNT4 POFUT1 POFUT2 POFUT3 POFUT4 POGLUT1 POLE3 POLE4 POMGNT1 POMGNT2 POMK POMT1 POMT2 POR PPEF1 PPEF2 PPIA PPIAL4A PPIAL4D PPIB
PPIC PPID PPIE PPIF PPIG PPIH PPIL1 PPIL2 PPIL3 PPIL4 PPIL6 PPM1A PPM1B PPM1D PPM1E PPM1F PPM1G PPM1J PPM1K PPM1L PPM1M PPME1 PPP1CA PPP1CB PPP1CC
PPP1R12A PPP2CA PPP2CB PPP2R1A PPP2R2A PPP2R3A PPP3CA PPP3CB PPP4R1 PPP4R2 PPP4R3A PPP4R3B PPP5C PPP6C PPT1 PPWD1 PRAG1 PRDM14 PRDM2 PRDM5 PRDM6 PRDM7 PRDM8 PRDM9 PRDX3
PRDX4 PREB PRKAA1 PRKAA2 PRKAB1 PRKAB2 PRKACA PRKACB PRKACG PRKAG1 PRKAG2 PRKAG3 PRKAR1B PRKCA PRKCB PRKCD PRKCE PRKCG PRKCH PRKCI PRKCQ PRKCSH PRKCZ PRKD1 PRKD2
PRKD3 PRKDC PRKG1 PRKG2 PRKN PRKRA PRKX PRLR PRMT1 PRMT2 PRMT3 PRMT5 PRMT6 PRMT7 PRMT8 PRMT9 PROC PROS1 PROZ PRP4K PRPF19 PSEN1 PSKH1 PSKH2 PSMA1
PSMA2 PSMA3 PSMA4 PSMA5 PSMA6 PSMA7 PSMA8 PSMB1 PSMB10 PSMB11 PSMB2 PSMB3 PSMB4 PSMB5 PSMB6 PSMB7 PSMB8 PSMB9 PSMC1 PSMC2 PSMC3 PSMC4 PSMC5 PSMC6 PSMD1
PSMD10 PSMD11 PSMD12 PSMD13 PSMD14 PSMD2 PSMD3 PSMD4 PSMD5 PSMD6 PSMD7 PSMD8 PSMD9 PSME1 PSME2 PSME3 PSME4 PSMF1 PTAR1 PTEN PTK2 PTK2B PTK6 PTK7 PTP4A1
PTP4A2 PTP4A3 PTPA PTPDC1 PTPMT1 PTPN1 PTPN11 PTPN12 PTPN13 PTPN14 PTPN18 PTPN2 PTPN20 PTPN21 PTPN22 PTPN23 PTPN3 PTPN4 PTPN5 PTPN6 PTPN7 PTPN9 PTPRA PTPRB PTPRC
PTPRD PTPRE PTPRF PTPRG PTPRJ PTPRK PTPRM PTPRN PTPRN2 PTPRO PTPRR PTPRS PTPRT PTPRU PTPRZ1 PXK PXN PYURF QPCT QPCTL RAB3B RAB3D RAB40A RAB40AL RAB40B
RAB40C RAB6A RABGEF1 RABGGTA RABGGTB RAD18 RAF1 RAG1 RANBP2 RARA RBBP5 RBBP6 RBCK1 RBX1 RC3H1 RC3H2 RCHY1 RCOR1 RELN REST RET RFFL RFT1 RFWD3 RGR
RHBDD1 RHO RICTOR RIMKLA RIMKLB RING1 RIOK1 RIOK2 RIOK3 RIOX1 RIPK1 RIPK2 RIPK3 RLIM RNASEL RNF10 RNF103 RNF11 RNF111 RNF114 RNF115 RNF121 RNF123 RNF125 RNF126
RNF128 RNF13 RNF130 RNF133 RNF135 RNF138 RNF139 RNF14 RNF141 RNF144A RNF144B RNF146 RNF149 RNF151 RNF152 RNF167 RNF168 RNF169 RNF170 RNF175 RNF180 RNF181 RNF182 RNF185 RNF187
RNF19A RNF19B RNF2 RNF20 RNF208 RNF212 RNF213 RNF216 RNF217 RNF220 RNF25 RNF31 RNF34 RNF38 RNF4 RNF40 RNF41 RNF43 RNF5 RNF6 RNF7 RNF8 RNGTT ROCK1 ROCK2
ROR1 ROR2 RORC ROS1 RPAP2 RPN1 RPN2 RPRD1A RPRD1B RPS27A RPS6KA1 RPS6KA2 RPS6KA3 RPS6KA4 RPS6KA5 RPS6KA6 RPS6KB1 RPS6KB2 RPS6KC1 RPS6KL1 RRH RSRC1 RTF1 RUNX3 RUSC1
RUVBL1 RUVBL2 RXYLT1 RYBP RYK SAE1 SALL1 SAP130 SAR1B SASH1 SATB1 SBF1 SBK1 SBK2 SBK3 SCYL1 SCYL2 SCYL3 SDF2 SDHAF2 SEC13 SEC23A SEC24A SEC24B SEC24C
SEC24D SEC31A SENP1 SENP2 SENP5 SENP6 SENP8 SEPHS1 SERP1 SETD1A SETD1B SETD2 SETD3 SETD6 SETD7 SETDB1 SETDB2 SETMAR SFPQ SGF29 SGK1 SGK2 SH3RF1 SH3RF2 SHARPIN
SHC1 SHPRH SIAH1 SIAH2 SIK2 SIK3 SIN3A SIN3B SIRT1 SIRT2 SIRT3 SIRT4 SIRT5 SIRT6 SIRT7 SKIC8 SKP1 SKP2 SLC17A5 SLC35A1 SLC35H1 SLK SMAD1 SMAD2 SMAD5
SMAD7 SMAD9 SMARCA4 SMARCAD1 SMG1 SMURF1 SMURF2 SMYD1 SMYD2 SMYD3 SNRK SNRPD3 SOCS1 SOCS2 SOCS3 SOCS4 SOCS5 SOCS6 SOCS7 SOX9 SPEG SPI1 SPOCK2 SPOCK3 SPON1
SPOP SPOPL SPRR1A SPRR1B SPRR3 SPRR4 SPSB1 SPSB2 SPSB3 SPSB4 SPTBN1 SQSTM1 SRC SRCAP SRD5A3 SRMS SRPK1 SRPK2 SRPK3 SSH1 SSH2 SSH3 SSU72 ST3GAL1 ST3GAL2
ST3GAL3 ST3GAL4 ST3GAL5 ST3GAL6 ST6GAL1 ST6GAL2 ST6GALNAC1 ST6GALNAC2 ST6GALNAC3 ST6GALNAC4 ST6GALNAC5 ST6GALNAC6 ST8SIA1 ST8SIA2 ST8SIA3 ST8SIA4 ST8SIA5 ST8SIA6 STAMBP STAT4 STAT5A STK10 STK11 STK16 STK17A
STK17B STK24 STK25 STK26 STK3 STK31 STK32A STK32B STK32C STK33 STK35 STK36 STK38 STK38L STK39 STK4 STK40 STKLD1 STRADA STRADB STS STT3A STT3B STUB1 STYK1
STYX STYXL1 STYXL2 SUDS3 SUMF1 SUMF2 SUMO1 SUMO2 SUMO3 SUMO4 SUPT3H SUPT7L SUV39H1 SUV39H2 SUZ12 SYK SYVN1 TADA1 TADA2A TADA3 TAF1 TAF10 TAF1L TAF5 TAF5L
TAF6L TAF9 TAOK1 TAOK2 TAOK3 TBCK TBK1 TBL1X TBL1XR1 TBL1Y TCF3 TEC TEK TESK1 TESK2 TET1 TET2 TET3 TEX14 TGFB1 TGFB2 TGFBR1 TGFBR2 TGFBR3 TGM1
TGM2 TGM3 TGM4 TGM5 TGM6 TGM7 THBS1 TIE1 TIMM50 TIPARP TLK1 TLK2 TLR2 TLR3 TLR4 TLR7 TLR9 TMEM115 TMEM129 TMEM165 TNFAIP1 TNFAIP3 TNIK TNK1 TNK2
TNKS TNKS2 TOPORS TOR1A TP53RK TPGS1 TPP2 TPST1 TPST2 TPTE TPTE2 TRABD2A TRABD2B TRAF2 TRAF3 TRAF4 TRAF5 TRAF6 TRAF7 TRAIP TRAK1 TRAK2 TRIB1 TRIB2 TRIB3
TRIM11 TRIM13 TRIM16 TRIM17 TRIM2 TRIM21 TRIM22 TRIM23 TRIM24 TRIM25 TRIM27 TRIM28 TRIM3 TRIM31 TRIM32 TRIM33 TRIM36 TRIM37 TRIM38 TRIM39 TRIM4 TRIM40 TRIM41 TRIM5 TRIM56
TRIM58 TRIM62 TRIM63 TRIM68 TRIM69 TRIM71 TRIM8 TRIM9 TRIML1 TRIML2 TRIO TRIOBP TRIP12 TRMT112 TRPC4AP TRPM4 TRPM6 TRPM7 TRRAP TSG101 TSPAN17 TSSK1B TSSK2 TSSK3 TSSK4
TSSK6 TTBK1 TTBK2 TTC3 TTC9B TTK TTL TTLL1 TTLL10 TTLL11 TTLL12 TTLL2 TTLL3 TTLL4 TTLL5 TTLL6 TTLL7 TTLL9 TTN TULP4 TUSC3 TXK TYK2 TYRO3 UAP1
UBA1 UBA2 UBA3 UBA5 UBA52 UBA6 UBA7 UBAC1 UBASH3B UBB UBC UBD UBE2A UBE2B UBE2C UBE2D1 UBE2D2 UBE2D3 UBE2D4 UBE2E1 UBE2E2 UBE2E3 UBE2F UBE2G1 UBE2G2
UBE2H UBE2I UBE2J1 UBE2J2 UBE2K UBE2L3 UBE2L6 UBE2M UBE2N UBE2NL UBE2O UBE2Q1 UBE2Q2 UBE2QL1 UBE2R2 UBE2S UBE2T UBE2U UBE2V2 UBE2W UBE2Z UBE3A UBE3B UBE3C UBE3D
UBE4A UBE4B UBL4A UBL5 UBOX5 UBR1 UBR2 UBR3 UBR4 UBR5 UBR7 UCHL1 UCHL5 UEVLD UFC1 UFL1 UFM1 UGGT1 UGGT2 UHMK1 UHRF1 UHRF2 UIMC1 ULK1 ULK2
ULK3 ULK4 UNKL URM1 USP1 USP10 USP11 USP12 USP13 USP14 USP15 USP16 USP17L10 USP17L11 USP17L12 USP17L13 USP17L17 USP17L18 USP17L19 USP17L2 USP17L20 USP17L21 USP17L22 USP17L5 USP18
USP19 USP2 USP20 USP21 USP22 USP24 USP25 USP26 USP28 USP29 USP3 USP30 USP31 USP32 USP33 USP34 USP35 USP36 USP37 USP38 USP4 USP40 USP42 USP43 USP44
USP45 USP46 USP47 USP48 USP49 USP5 USP51 USP6 USP7 USP8 USP9X USP9Y USPL1 UST UTY UVSSA VCP VCPIP1 VCPKMT VEGFB VHL VKORC1 VKORC1L1 VRK1 VRK2
VRK3 WAC WDR45 WDR45B WDR48 WDR5 WDR82 WDSUB1 WDTC1 WEE1 WEE2 WHR1 WIPI1 WIPI2 WNK1 WNK2 WNK3 WNK4 WNT11 WNT4 WNT5A WSB1 WSB2 WWP1 WWP2
WWTR1 XIAP YEATS2 YEATS4 YES1 YOD1 ZAP70 ZBTB16 ZC3HC1 ZDHHC1 ZDHHC12 ZDHHC14 ZDHHC15 ZDHHC16 ZDHHC17 ZDHHC18 ZDHHC2 ZDHHC20 ZDHHC21 ZDHHC22 ZDHHC23 ZDHHC3 ZDHHC5 ZDHHC6 ZDHHC7
ZDHHC8 ZDHHC9 ZER1 ZFP91 ZNF335 ZNRF1 ZNRF2 ZNRF3 ZRANB1 ZSWIM2
